Organism: Homo sapiens
Source: miEAA, miRWalk Pathways mature

microRNAs (91):
- hsa-miR-215-5p
- hsa-miR-326
- hsa-miR-24-3p
- hsa-miR-532-3p
- hsa-miR-132-3p
- hsa-miR-93-3p
- hsa-miR-124-3p
- hsa-let-7e
- hsa-miR-425-5p
- hsa-miR-145-5p
- hsa-miR-877-3p
- hsa-miR-31-5p
- hsa-miR-92a-3p
- hsa-miR-10b-5p
- hsa-miR-125a-5p
- hsa-miR-15a-5p
- hsa-miR-148a-3p
- hsa-miR-331-3p
- hsa-miR-1285-3p
- hsa-miR-148b-3p
- hsa-miR-612
- hsa-miR-429
- hsa-miR-484
- hsa-miR-335-5p
- hsa-miR-374b-5p
- hsa-let-7c-5p
- hsa-miR-26a-5p
- hsa-miR-320a-3p
- hsa-miR-9-5p
- hsa-miR-135a-5p
- hsa-miR-454-3p
- hsa-miR-1226-3p
- hsa-miR-769-3p
- hsa-miR-106b-5p
- hsa-miR-193b-3p
- hsa-miR-338-3p
- hsa-miR-210-3p
- hsa-miR-200b-3p
- hsa-miR-29c-3p
- hsa-miR-16-5p
- hsa-miR-93-5p
- hsa-miR-615-3p
- hsa-miR-30a-5p
- hsa-miR-222-3p
- hsa-miR-744-5p
- hsa-miR-324-3p
- hsa-miR-378a-5p
- hsa-miR-135b-5p
- hsa-miR-7-5p
- hsa-miR-608
- hsa-miR-122-5p
- hsa-miR-375-3p
- hsa-miR-200a-3p
- hsa-miR-320c
- hsa-miR-605-5p
- hsa-miR-1301-3p
- hsa-miR-103a-3p
- hsa-miR-27a-3p
- hsa-miR-155-5p
- hsa-let-7e-5p
- hsa-miR-141-3p
- hsa-miR-186-5p
- hsa-miR-101-3p
- hsa-miR-212-3p
- hsa-miR-150-5p
- hsa-miR-378a-3p
- hsa-miR-1-3p
- hsa-miR-192-5p
- hsa-miR-504-5p
- hsa-miR-10a-5p
- hsa-miR-34a-5p
- hsa-miR-25-3p
- hsa-miR-181a-5p
- hsa-miR-940
- hsa-miR-21-5p
- hsa-miR-149-5p
- hsa-miR-30d-5p
- hsa-miR-214-3p
- hsa-miR-324-5p
- hsa-miR-200c-3p
- hsa-miR-485-5p
- hsa-miR-17-3p
- hsa-miR-125b-5p
- hsa-miR-26b-5p
- hsa-miR-185-5p
- hsa-miR-128-3p
- hsa-miR-380-5p
- hsa-miR-204-5p
- hsa-miR-98-5p
- hsa-mir-31
- hsa-miR-221-3p

microRNA set: hsa05217 Basal cell carcinoma
